Organism: Homo sapiens
Source: Harmonizome dataset TargetScan Predicted Nonconserved microRNA Targets
Set type: microRNA
Association: target gene-microRNA associations predicted using nonconserved miRNA seed sequences
Measurement: association by computational motif search

Genes (270):
CTCFL, ZNF689, EIF3M, SRPK1, PPP1R8, MS4A14, CAAP1, RCBTB1, SCGB3A2, ZNF638, ERCC8, ODAPH, MCAT, LNX1, CDC42EP4, GTSE1, EVC, TRPM3, NFKB1, EGFR, SSBP2, MRPS11, NATD1, MTF2, SMIM13,
RAC1, SCUBE2, MMP26, KRT35, SLC35B4, PPP5D1P, ACER3, SACK1C, SLC7A10, PEX5, SORT1, CWC25, TMEM116, HOMEZ, USP14, VPS13C, F8A1, DARS1, ZNF26, LZTR1, PCDHB4, ATP6AP2, SIK3, LRRC8B, PMPCB,
DDIT4L, HYOU1, MAST4, RAB10, PPP1R11, WNT5B, RNF115, MRPL36, MTRNR2L8, RIMS2, DLAT, RIPK2, TRIM59, NRCAM, HNRNPA0, SLC16A12, VMAC, HLA-DPA1, SPTLC2, TBC1D8, MCMDC2, NRG3, FNDC3B, TSHZ2, GRPEL1,
CAMKMT, C20orf202, PLCXD3, TUFT1, NCBP3, DHX35, DELE1, CBS, ANKRD23, PSMD9, MTRNR2L1, KDM5A, SMARCC2, NLRX1, BCL2L13, NAT16, RIPOR3, DTWD2, ENOPH1, FOXJ2, WDHD1, ZKSCAN3, VWA3A, PLBD2, PUM2,
POLA1, APLNR, EDN2, C17orf67, HTR2A, MOCS1, SYN1, STRBP, CDH1, KANSL3, COX20, GABRB2, CECR2, MSANTD2, POC1B-GALNT4, TRIM14, GALNT4, C5orf15, OGA, PRELID3B, CSTF2T, GPR3, SETDB1, CPT1A, CNTNAP2,
SEMA4D, CERT1, MRPL35, OGG1, NIPSNAP3B, ZSCAN31, RNF103-CHMP3, XPA, CA13, PTGER2, LCORL, XRCC6, TEX15, AMPD3, SMAD5, PLA2G3, CHMP3, CDY1B, CACNA2D4, RANBP17, PRKRIP1, FAHD1, FBXL5, LCP1, LZTFL1,
ARFGEF3, UBE2QL1, TBR1, ARL14EP, HECW2, KICS2, TMEM154, PLAG1, WWC2, CDY1, B3GNT5, NWD1, PRMT2, XRCC2, LVRN, SGTA, DDC, HYCC1, EGR2, VWDE, PHKB, AP2B1, ZFP90, IL1R1, FAM120A,
ANKMY2, SLC22A23, RNF150, ADK, ENPEP, NUP43, FAM114A2, B3GALT5, B3GALNT1, UNC5CL, TAF5L, ALCAM, CD226, PCDH15, HMG20A, S1PR3, SOX5, KNL1, HOXA5, ZNF783, CDHR1, STEAP2, AASS, AGGF1, C8orf33,
ELAC1, LRP4, TMEM94, PDZK1IP1, SLC9B2, CDON, WNK1, AGPAT4, STON1-GTF2A1L, SLC23A3, TGDS, ZNF578, TES, PTGES3, PSMC2, TRAK2, SULT1C2, TAB2, PAIP1, ZNF322P1, MUC4, ARHGEF17, VPS37A, ZFHX3, SARAF,
ZNF322, USP47, SHCBP1, FAM229B, RUBCNL, TUBG2, INSIG2, TUBB4A, INPPL1, PLAGL2, PLA2G4F, TMEM167A, SON, PDE3B, DBF4B, PHF24, STOML1, GRK3, CHRNB4, TMEM267, SLC24A2, PEX13, AKAP3, KANSL2, IL2RG,
RD3, DCAF10, ADCY9, ASB7, ZNF266, SLC15A2, SCN7A, TLR5, MAT2A, EIF2A, ADGRA2, PHLDA1, APPL1, ANGEL2, RNF180, GHR, TIAM1, CLIP4, KAT6B, EARS2

Set: hsa-miR-2909
Link: http://www.targetscan.org/cgi-bin/targetscan/vert_70/targetscan.cgi?mirg=hsa-miR-2909
